Organism: Rattus norvegicus
Source: Gene Ontology annotations
Aspect: biological process
Evidence codes: IBA biological aspect of ancestor; IDA direct assay; IEA electronic annotation; IMP mutant phenotype; ISO sequence orthology; ISS sequence or structural similarity

Genes annotated directly (12):
- Abcc2 (ATP binding cassette subfamily C member 2): involved in, IMP PMID:16584400
- Abcc4 (ATP binding cassette subfamily C member 4): involved in, ISS; ISO
- Slc22a1 (solute carrier family 22 member 1): involved in, ISS; IEA; ISO
- Slc22a2 (solute carrier family 22 member 2): involved in, ISS; ISO
- Slc22a6 (solute carrier family 22 member 6): involved in, IDA PMID:9228014; ISS; IEA; ISO
- Slc22a7 (solute carrier family 22 member 7): involved in, IDA PMID:11504818; IDA PMID:9650585; ISS; IEA; 1 more
- Slc22a8 (solute carrier family 22 member 8): involved in, ISS; ISO
- Slco1b2 (solute carrier organic anion transporter family member 1B2): involved in, IEA
- Slco2a1 (solute carrier organic anion transporter family, member 2a1): acts upstream of or within, ISO | involved in, IBA
- Slco2b1 (solute carrier organic anion transporter family, member 2b1): involved in, IEA
- Slco3a1 (solute carrier organic anion transporter family, member 3a1): involved in, IDA PMID:14631946; IBA; IEA; ISO
- Slco4a1 (solute carrier organic anion transporter family, member 4a1): involved in, IEA

Further genes annotated to more specific terms (4):
- Nos2 (nitric oxide synthase 2)
- Lep (leptin)
- Slc22a22 (solute carrier family 22 member 22)
- Ptgs2 (prostaglandin-endoperoxide synthase 2)

GO term: prostaglandin transport
The directed movement of prostaglandins into, out of or within a cell, or between cells, by means of some agent such as a transporter or pore.
Identifier: GO:0015732
Parent terms: is a fatty acid transport; is a icosanoid transport
Child terms with annotated genes: prostaglandin secretion (4); sodium-independent prostaglandin transport (1)
